Disease: developmental and epileptic encephalopathy 104
Species: Homo sapiens
Database: Alliance of Genome Resources disease annotations
Description: A developmental and epileptic encephalopathy characterized by developmental delay in the first few months of life and drug-resistant focal and generalized tonic-clonic seizures that has material basis in heterozygous mutation in the ATP6V0A1 on chromosome 17q21.
Identifier: DOID:0070390
Synonyms: DEE104; early infantile epileptic encephalopathy 104
Parent terms: is a autosomal dominant disease; is a developmental and epileptic encephalopathy
Evidence codes: IAGP association of genotype and phenotype

Associated genes (1):
- ATP6V0A1 (ATPase H+ transporting V0 subunit a1): implicated, IAGP
